Chloride channel protein ClC-Ka (ClC-K1)
Therapeutic Target Database, literature-reported target

Gene: CLCNKA
Synonyms: ClC-K1; Chloride channel Ka
Class: Chloride channel
Function: Voltage-gated chloride channel. Chloride channels have several functions including the regulation of cell volume; membrane potential stabilization, signal transduction and transepithelial transport. May be important in urinary concentrating mechanisms.

Drugs by highest clinical status
Investigative: 3-phenyl-CPP (blocker (channel blocker)); DIDS (blocker (channel blocker))
